MSX2 (msh homeobox 2)
Homo sapiens, ChEA3, Enrichr query co-occurrence library

Content: the 300 genes that most often appear with the factor in gene lists submitted for enrichment analysis

Co-occurring genes (299):
MSX1 GATA3 BMP4 SOX9 TBX3 PTP4A3 LEF1 NR2F2 TFAP2A FOS AURKB KLF4 TINAGL1 ID1 ID2 MAFB NCOA3 BHLHE40 IGFBP3 FOXC1 CCN2 EGR1 PXDN WNT5A THBS1
MECOM ID3 DLEC1 BMP2 OSER1 FGFR2 GATA6 CYP1B1 SGK1 DKK1 CCN1 LOXL2 TFAP2C SFRP1 IRX3 TGFBI TNC STC2 ID4 RUNX1 IGFBP5 EFNB2 GATD3 CDKN1A LPAR1
GLI2 CCND1 CDH11 SERPINE1 GDF15 FOXA1 COL1A1 SERPINB8 EDN1 MYC BMP7 EPHA4 FOXQ1 SEMA3C PTGS2 PRDM1 MEIS1 PDGFRA BAMBI GATA2 MAF KRT8 GJA1 FN1 TWIST1
COL5A1 KRT18 TGFB2 EPAS1 CELSR1 NR4A2 PPARG NRP1 PITX1 DDR2 ETS1 PITX2 DUSP4 RHOB HAS2 MEIS2 MME BTG2 ATF3 DDIT4 ARL4C ANXA1 PCDH7 SMAD6 PAX6
SNAI2 CXCL12 TIMP3 FST PMAIP1 DLX2 EGFR SMAD7 SNAI1 DLX3 PCDHB16 SULF2 COL12A1 NR2F1 SIX1 CXCR4 LRIG1 JUN SERPINE2 CD44 FZD1 DUSP6 MLF2 CITED2 SLC7A11
LHX2 NOG INHBA CYP26B1 NRG1 FGFR3 EMP1 SPARC CXCL10 EBF1 VCAN FOSL2 NEDD9 DUSP5 IER3 SOX2 HOOK2 NELL2 PRRX1 JAG1 SLIT2 NDRG1 FHL2 KRT7 FLRT3
AXIN2 KRT19 LMX1B IRX5 NT5E DAB2 VIM NFIA FGFR1 CNTN1 HSPB8 RORA ENC1 IGFBP2 HHAT MRTFA PXMP2 DSP ALDH1A3 CCL2 NTRK2 KLF5 EFNA5 GFRA1 IGF2
SOCS3 LIPG EPHA2 HMGA2 PHLDA1 GPRC5A ACKR3 ADM COL1A2 ESR1 GLI3 SOX11 AHNAK MYB GAS1 INHBB EGLN3 CAV1 CADM1 FLRT2 SOX4 GADD45B TGM2 PGF BCL6
ANK1 PMEPA1 CCND2 COL4A1 DLK1 KIF26B CRABP2 SMIM29 FBN2 CDH15 EGR3 SLIT1 GREM1 HS3ST3B1 BTF3P11 ASIC2 THBS2 COLEC12 CPA4 HEY1 HOOK1 ADAM12 EGR2 TNS3 NUAK1
PLXNA2 FZD9 HSPB1 FOXC2 LTBP1 DLX5 SMAD3 UNC5B KIT KITLG SEMA6A HAND1 FOXF2 KCNMA1 ABCA1 CAMK2N1 PRSS23 PLPPR3 ZFHX3 THRB MYOF MMP2 SPOCK1 COL2A1 LAMC2
HOXA5 SALL1 NTN1 BASP1 EPHB3 TFAP2B VSIG2 RHOU BMPER ISL1 CLU CA2 ANXA3 SLC6A2 PLK2 GRHL2 DUSP12 ZIC1 GATA4 CLSTN2 ASS1 ARID5B SHISA2 SPRY4 NGFR
TM4SF1 EFNA2 GPC6 ALCAM FOXF1 PAPPA PRICKLE1 LOX PTGES WNT4 MGLL CRISPLD2 FZD2 TRIB1 ELF3 WNT7B SULF1 CASZ1 LRATD2 GBX2 FBLN2 CDH6 GDNF FOSL1
